# absent hatching behavior

Organism: Xenopus tropicalis
Source: Xenbase phenotype annotations

Absence of hatching behavior.

Genes whose perturbation gives this phenotype (2):
- magoh (mago homolog, exon junction complex subunit): morpholino injection PMID:14745953
- hpse2 (heparanase 2 (inactive)): morpholino injection PMID:24691552

Identifier: XPO:0103783
